SRRM1 (Homo sapiens): relations recorded in MSigDB transcription factor motif sets

SRRM1 has its expression controlled by ETV4; GATA2; GATA3; MAZ; NRF1; RUNX2; SMAD1; SP1; SPI1; SPZ1; STAT6; TFDP1.